dermatomyositis
Homo sapiens, Alliance of Genome Resources disease annotations

A myositis that results in inflammation located in muscle or located in skin where a skin rash is often seen prior to the onset of muscle weakness. The disease may result from either a viral infection or an autoimmune reaction.

Identifier: DOID:10223
Synonyms: dermatopolymyositis; polymyositis-dermatomyositis; polymyositis with skin involvement
Parent terms: is a polymyositis; is a skin disease; is a connective tissue disease
Child terms with annotated genes: panniculitis (9)
Evidence codes: IAGP association of genotype and phenotype; IDA direct assay; IEA electronic annotation; IEP expression pattern

Associated genes (24):
- TLR4 (toll like receptor 4): marker, IEP PMID:19953283
- SLIT2 (slit guidance ligand 2): marker, IEP PMID:32213157
- HGF (hepatocyte growth factor): marker, IEP PMID:8952317
- PMS1 (PMS1 homolog 1, mismatch repair system component): implicated, IDA PMID:15856462
- IL4 (interleukin 4): marker, IEP PMID:19953283
- FAS (Fas cell surface death receptor): marker, IEP PMID:9182923
- MMP9 (matrix metallopeptidase 9): marker, IEP PMID:11157561
- TLR9 (toll like receptor 9): marker, IEP PMID:19953283
- ROBO1 (roundabout guidance receptor 1): marker, IEP PMID:32213157
- CX3CL1 (C-X3-C motif chemokine ligand 1): marker, IEP PMID:22394569
- CD36 (CD36 molecule (CD36 blood group)): marker, IEP PMID:17572512
- CCR2 (C-C motif chemokine receptor 2): marker, IEP PMID:15772970
- CD40LG (CD40 ligand): marker, IEP PMID:18050371
- TLR2 (toll like receptor 2): marker, IEP PMID:19953283
- CD40 (CD40 molecule): marker, IEP PMID:18050371
- MBL2 (mannose binding lectin 2): implicated, IAGP PMID:12485445
- IFNG (interferon gamma): marker, IEP PMID:19953283
- HLA-DQA1 (major histocompatibility complex, class II, DQ alpha 1): marker, IEP PMID:18671865 | implicated, IAGP PMID:8666549; IAGP PMID:15067086
- AARS2 (alanyl-tRNA synthetase 2, mitochondrial): implicated via orthology, IEA based on ALA1 (Sce)
- THBD (thrombomodulin): marker, IEP PMID:17899683
- AARS1 (alanyl-tRNA synthetase 1): implicated via orthology, IEA based on ALA1 (Sce)
- STAT4 (signal transducer and activator of transcription 4): implicated, IAGP PMID:22402141
- ANGPTL2 (angiopoietin like 2): implicated via orthology, IEA based on Angptl2 (Mmu)
- IL18 (interleukin 18): marker, IEP PMID:20601655

Further genes annotated to more specific terms (9):
CFB, HLA-B, GSTM1, C3, VDR, OTULIN, HAVCR2, LTA, TNF
